Organism: Homo sapiens
Source: Harmonizome dataset WikiPathways Pathways 2024
Set type: pathway
Association: protein-pathway associations from curated pathways
Measurement: association by literature curation

Genes (78):
MAPK11, PTPRC, TRIM28, IL10RB, AGTR2, IFNAR2, JAK3, F2RL2, IL21R, SOCS3, IL2RB, AGTR1, IL5RA, IL12RB2, MAPK1, DUSP2, MAPK12, IFNAR1, IL6ST, EGFR, MAPK14, PDGFRB, CSF3R, PTPRD, IL27RA,
MAPK10, JAK2, IL9R, F2R, MAPK13, PDGFRA, CSF2RB, IL11RA, RICTOR, CSF2RA, GHR, MAPK6, F2RL3, IL20RA, IFNGR2, STAT3, RPTOR, MAPK9, IL6R, IL3RA, SRC, PIAS3, MAPKAP1, PRKCB, JAK1,
IL20RB, OSMR, MPL, IFNLR1, DEPTOR, CREBBP, CTF1, IL2RG, SETD7, IL10RA, MAPK3, AKT1S1, MAPK4, CNTFR, MLST8, IFNGR1, IL22RA1, IL2RA, LIFR, IL7R, PTPRT, IL15RA, MTOR, MAPK15, TYK2,
MAPK8, MAPK7, STMN1

Gene list: Regulatory circuits of STAT3 signaling
Link: https://www.wikipathways.org/pathways/WP4538.html
